Gene set: Pediatric T-cell leukemia
Species: Homo sapiens
Database: Enrichr library Rare Diseases AutoRIF ARCHS4 Predictions
Set type: genes associated with a disease
Resource: https://amp.pharm.mssm.edu/geneshot/

Genes (200):
ABCA7, AC013264.1, ACAP1, ADAM8, ADCY7, ADGRE2, ADGRE5, AKNA, AOAH, AP5B1, APBB1IP, ARAP1, ARHGAP25, ARHGAP27, ARHGAP30, ARHGAP4, ARHGAP45, ARHGAP9, ARHGEF1, ARHGEF2, ARID5A, ARRB2, ATP2A3, BTK, BTN3A1,
C11orf21, CARD11, CARMIL2, CCDC88B, CCDC88C, CD37, CD48, CD53, CDC42SE1, CHST11, CORO1A, CORO7, CRTC2, CSF2RB, CSK, CTB-133G6.1, CYTH1, CYTH4, DEF6, DENND1C, DENND4B, DOCK2, DOCK8, DOK3, EHBP1L1,
EHD1, ELF4, EML3, ETS1, EVI2B, FAM53B, FBRS, FERMT3, FGD3, FGR, FMNL1, FNBP1, GBP2, GMIP, GNAI2, GPSM3, GRK2, GRK6, HCK, HCLS1, HLA-A, HLA-B, HLA-E, ICAM3, IKZF1,
IL10RA, IL16, IL17RA, IL4R, INPP5D, IRF1, IRF5, ITGAL, ITGAX, JAK3, KDM2A, KLF13, LAPTM5, LCP1, LCP2, LGALS9, LILRB2, LILRB3, LIMD2, LRCH4, LSP1, LY75, LYN, MAN2B1, MAP4K1,
MBNL1, MOB3A, MX2, MYO1F, MYO1G, MYO9B, NADK, NBEAL2, NCF1, NCF1B, NCF1C, NCF2, NCKAP1L, NFKB1, NFKB2, NLRC5, NOD2, NOP53, NRROS, NUP210, P2RY8, PARP10, PARVG, PIK3AP1, PIK3CD,
PIK3CG, PIK3R5, PLCB2, PPM1M, PPP1R18, PPP6R1, PRKCD, PRKCH, PRMT2IP, PSD4, PSTPIP1, PTK2B, PTPN6, PTPRC, RAC2, RAPGEF1, RASA3, RASAL3, RASGRP2, RASSF5, RCSD1, RELB, RELT, RGS14, RHOG,
RIN3, RIPOR2, RNF166, RPS6KA1, RUNX3, SASH3, SBNO2, SELPLG, SH3BP1, SHKBP1, SIPA1, SLC12A6, SMAP2, SPN, SSH2, STAT5A, STAT5B, STAT6, STK10, STK4, STK40, STX11, STXBP2, SUN2, SYK,
TAGAP, TAP1, TBC1D10C, TCIRG1, TEP1, TFEB, TGFB1, THEMIS2, TMC6, TMC8, TNFRSF14, TNFRSF1B, TNIP1, TRAF1, TRANK1, TRAPPC10, TRIM22, TRIM25, TYK2, UNC13D, VASP, VAV1, VSIR, WAS, WIPF1
